# brachycephaly, trichomegaly, and developmental delay

Organism: Homo sapiens
Source: Alliance of Genome Resources disease annotations
Evidence codes: IAGP association of genotype and phenotype; IEA electronic annotation

A syndrome characterized by brachycephaly, trichomegaly, and developmental delay, without anemia, that has material basis in heterozygous mutation in the RPS23 gene on chromosome 5q14.

Associated genes (1):
- RPS23 (ribosomal protein S23): implicated, IAGP | implicated via orthology, IEA based on RpS23 (Dme)

Identifier: DOID:0070415
Synonyms: BTDD; Macinnes syndrome; MCINS
Parent terms: is a autosomal dominant disease; is a intellectual disability; is a syndrome; is a craniosynostosis; is a hair disease; is a Facies; is a Developmental Disabilities
